mitochondrial complex I deficiency, nuclear type 30
Homo sapiens, GenCC gene-disease validity submissions

Identifier: MONDO:0026721

Genes (1):
- NDUFB11 (NADH:ubiquinone oxidoreductase subunit B11): strong (x-linked, Labcorp Genetics (formerly Invitae)) PMID:27102574 PMID:27488349; strong (x-linked, PanelApp Australia) PMID:27488349 PMID:28050600
